MP_ABNORMAL_SUSCEPTIBILITY_TO_COLITIS_INDUCED_MORBIDITY_MORTALITY
Mus musculus, MSigDB 2026.2.Mm, Mammalian Phenotype Ontology

differences from the expected moribund state caused by colitis upon treatment of an organism with intestinal inflammation agents such as dextran sodium sulfate (DSS)

Exact source: MP:0013297

Members (24):
- Adamdec1 (ADAM-like, decysin 1)
- Atp5if1 (ATP synthase inhibitory factor subunit 1)
- Camk2g (calcium/calmodulin-dependent protein kinase II gamma)
- Fam3d (FAM3 metabolism regulating signaling molecule D)
- Fem1a (fem 1 homolog a)
- Gm16685 (predicted gene, 16685)
- Gpa33 (glycoprotein A33 transmembrane)
- Gpr35 (G protein-coupled receptor 35)
- Il19 (interleukin 19)
- Lypd8 (LY6/PLAUR domain containing 8)
- Mir139 (microRNA 139)
- Muc13 (mucin 13, epithelial transmembrane)
- Muc4 (mucin 4)
- Myo1d (myosin ID)
- Pls1 (plastin 1 (I-isoform))
- Rnf186 (ring finger protein 186)
- Scgn (secretagogin, EF-hand calcium binding protein)
- St6galnac1 (ST6 (alpha-N-acetyl-neuraminyl-2,3-beta-galactosyl-1,3)-N-acetylgalactosaminide alpha-2,6-sialyltransferase 1)
- Tert (telomerase reverse transcriptase)
- Tlr5 (toll-like receptor 5)
- Tmem258 (transmembrane protein 258)
- Tnfaip8l1 (tumor necrosis factor, alpha-induced protein 8-like 1)
- Tpsg1 (tryptase gamma 1)
- Zranb1 (zinc finger, RAN-binding domain containing 1)
